Phenotype: abnormal mRNA cleavage and polyadenylation specificity factor complex assembly
Species: Schizosaccharomyces pombe
Database: PomBase single-locus phenotype annotations
Description: A cellular process phenotype observed in the vegetative growth phase of the life cycle in which mRNA cleavage and polyadenylation specificity factor complex assembly is abnormal.
Identifier: FYPO:0006463
Synonyms: abnormal mRNA cleavage and polyadenylation specificity factor complex assembly during vegetative growth
Parent terms: is a abnormal protein-containing complex assembly

Genes whose perturbation gives this phenotype (1):
- seb1 (poly(A)site selection protein Seb1): seb1+ (wild_type, Knockdown, Chromatin immunoprecipitation experiment) PMID:27401558
